Organism: Caenorhabditis elegans
Source: Alliance of Genome Resources disease annotations
Further genes annotated only to more specific terms: 519
Evidence codes: IEA electronic annotation

Associated genes (9):
- T24D5.4 (non-specific serine/threonine protein kinase): implicated via orthology, IEA based on wts (Dme)
- algn-9 (Alpha-1,2-mannosyltransferase algn-9): implicated via orthology, IEA based on Alg9 (Dme)
- dlg-1 (Disks large homolog 1): implicated via orthology, IEA based on dlg1 (Dme)
- algn-3 (dolichyl-P-Man:Man5GlcNAc2-PP-dolichol alpha-1,3-mannosyltransferase): implicated via orthology, IEA based on Alg3 (Dme)
- let-413 (PDZ domain-containing protein;Protein Scribble homolog let-413): implicated via orthology, IEA based on scrib (Dme)
- wts-1 (Serine/threonine-protein kinase WARTS homolog): implicated via orthology, IEA based on wts (Dme)
- ssu-1 (Sulfotransferase ssu-1): implicated via orthology, IEA based on SULT1A1 (Hsa)
- let-60 (Ras protein let-60): implicated via orthology, IEA based on Ras85D (Dme)
- let-23 (Receptor tyrosine-protein kinase let-23;receptor protein-tyrosine kinase): implicated via orthology, IEA based on Erbb2 (Rno)

Disease: benign neoplasm
A disease of cellular proliferation that results in abnormal growths in the body which lack the ability to metastasize.
Identifier: DOID:0060072
Synonyms: benign neoplasms
Parent terms: is a disease of cellular proliferation
Child terms with annotated genes: cell type benign neoplasm (425); organ system benign neoplasm (298); hamartoma (24)
